# mesonephric duct morphogenesis

Organism: Rattus norvegicus
Source: Gene Ontology annotations
Aspect: biological process
Evidence codes: ISO sequence orthology; ISS sequence or structural similarity

The process in which the anatomical structures of the mesonephric duct are generated and organized. A mesonephric duct is a tube drains the mesonephros.

Genes annotated directly (2):
- Gpc3 (glypican 3): acts upstream of or within, ISO | involved in, ISS
- Osr1 (odd-skipped related transcription factor 1): involved in, ISS; ISO

Further genes annotated to more specific terms (5):
- Hnf1b (HNF1 homeobox B)
- Mir216a (microRNA 216a)
- Mir216b (microRNA 216b)
- Mir217 (microRNA 217)
- Wnt9b (Wnt family member 9B)

Identifier: GO:0072180
Parent terms: is a mesonephric tubule morphogenesis; is a nephric duct morphogenesis; part of mesonephric duct development
Child terms with annotated genes: mesonephric duct formation (5)
